# neurodevelopmental disorder with poor growth, spastic tetraplegia, and hearing loss

Organism: Mus musculus
Source: Alliance of Genome Resources disease annotations
Evidence codes: IEA electronic annotation

An autosomal recessive intellectual developmental disorder that is characterized by poor growth, spastic tetraplegia, and hearing loss and that has material basis in homozygous mutation in the PSMC1 gene on chromosome 14q32.

Associated genes (1):
- Psmc1 (protease (prosome, macropain) 26S subunit, ATPase 1): implicated via orthology, IEA based on PSMC1 (Hsa), Rpt2 (Dme)

Identifier: DOID:0081324
Synonyms: Birk-Aharoni syndrome; BKAH; NEDGTH
Parent terms: is a autosomal recessive intellectual developmental disorder; is a quadriplegia; is a Hearing Loss; is a Growth Disorders
